# Psoriasis L12 PSORIASIS

Organism: Homo sapiens
Source: Enrichr library UK Biobank GWAS v1
Set type: genes mapped to variants associated with a trait
Resource: https://www.ukbiobank.ac.uk/tag/gwas/

Genes (9):
HLA-A, HLA-B, HLA-DQA1, HLA-DQB1, HLA-E, IER3, OR5V1, PSORS1C2, SKIC2
